microRNA set: GO0030593 neutrophil chemotaxis
Species: Homo sapiens
Database: miEAA, miRWalk GO mature

microRNAs (43):
hsa-miR-342-3p hsa-miR-17-3p hsa-miR-215-5p hsa-miR-20a-5p hsa-miR-335-5p hsa-miR-124-3p hsa-miR-505-3p hsa-miR-204-5p hsa-miR-21-5p hsa-miR-148b-3p hsa-miR-17-5p hsa-miR-15a-5p hsa-miR-15b-5p hsa-miR-296-3p hsa-miR-375-3p hsa-miR-299-5p hsa-miR-484 hsa-miR-615-3p hsa-miR-26b-5p hsa-miR-32-5p hsa-miR-155-5p hsa-miR-146a-5p hsa-miR-30a-5p hsa-miR-24-3p hsa-miR-10b-5p
hsa-miR-34a-5p hsa-miR-99b-3p hsa-miR-331-3p hsa-miR-196a-5p hsa-miR-92a-3p hsa-miR-98-5p hsa-miR-194-5p hsa-miR-101-3p hsa-miR-16-5p hsa-miR-409-3p hsa-miR-141-3p hsa-miR-125b-5p hsa-miR-192-5p hsa-miR-1-3p hsa-miR-199a-5p hsa-miR-29b-3p hsa-miR-193b-3p hsa-miR-24-2-5p
